# FIZ1 (FLT3 interacting zinc finger 1)

Organism: Homo sapiens
Source: ChEA3 tissue library, pancreas
Content: genes co-expressed with the factor in samples of this tissue

Co-expressed genes (300):
SCAF1, ZNF865, PTPN23, TBC1D10B, MBD3, WDR24, ZNF574, PRR12, RFX1, CIC, POLRMT, PHRF1, SCRIB, NCLN, NELFB, ZNF579, FAAP100, SAMD1, MAP3K11, ZNF213, RPUSD1, REXO1, KLC2, CASKIN2, CPTP,
DVL1, PIGQ, MARK2, ZNF628, INTS1, GNA11, SCAMP4, SLC4A2, EPN1, CLCN7, HGS, AGAP3, DHX34, LRRC14, RAVER1, RAI1, SIX5, PPP6R1, PKP3, ERF, MAZ, BRAT1, ATP13A1, ARHGAP39, ZNF205,
KMT2B, C19orf47, CNPPD1, NDOR1, CHERP, HSF1, MED25, CDIPT, SF3A2, TMEM250, ATG9A, NCOR2, INPP5E, ZNF444, BCAR1, MED16, TESK1, FBRS, NOC4L, ANAPC2, TMUB1, CTDSP1, FZR1, CTBP1, ZNF282,
SACK1H, ZNF784, RFNG, MED24, PGAP6, STRN4, ZNF598, LMF2, ZNF316, RPAP1, MAP1S, MLLT1, CTU1, SHARPIN, ZNF787, LRFN4, TMEM184B, KLHL17, BICRA, RPS6KA4, CD151, ARHGDIA, TAOK2, SLC25A10, DUS1L,
MEN1, RAB40C, RNPEPL1, PLXNB2, REPIN1, BOK, CLN6, CSNK1D, ZDHHC8, CHMP1A, BOP1, ZSWIM9, SETD1A, KIAA2013, TBL3, BTBD2, CENPB, WIZ, TRAPPC14, ZFP41, DDX51, SNAPC4, CARD10, PPP1R12C, WDR81,
FBXL19, RAB11FIP3, FASTK, FPGS, NIBAN2, DGKQ, TRIM28, CAPN15, SELENOO, ZNF768, SMPD4, PPAN-P2RY11, PEX10, NR1H2, SLC2A4RG, C1orf159, PWWP2B, RNF31, PLEKHH3, CCDC9, ZC3H3, PIDD1, TRIM47, BRF1, ZGPAT,
PACS2, TPRN, MFSD12, ESRRA, MAP7D1, LRSAM1, PTOV1, ATP13A2, DGKZ, AP5B1, SPNS1, JUP, ATXN2L, TRABD, XRCC3, STK11, ZBTB7B, SLC75A1, TNRC18, RANGAP1, USP21, TRAF2, SKI, NEURL4, CNOT12,
XAB2, GPAA1, SIRT7, STK11IP, SAMD10, PIK3R2, NAA60, PELP1, TMEM129, CAPN10, GSK3A, GPS1, ATG2A, STK25, SRRT, ALG12, NCDN, TUT1, TAB1, TRMT2A, TMEM259, RHOT2, MED15, DVL3, B4GALT2,
AHDC1, KCTD17, TBC1D17, MUS81, AGRN, SMG5, GPR137, TRMT61A, NUMA1, CEP170B, MRTFA, DPP9, SLC26A1, SPRN, AP3D1, GPC1, DENND4B, AP2A1, TEPSIN, IL17RC, HGH1, PIP5K1C, ZNF777, RP11-1212A22.1, LRRC45,
RUSC1, TAF6, DCAF15, ZNF517, ATN1, FRS3, EDC4, BCL9L, FLYWCH1, INTS11, RBM42, SGSH, GIPC1, PKD1P6, CEP131, FBRSL1, NLRX1, ZNF653, PPIL2, CLUH, ADAT3, FBXL6, TFE3, LZTS2, LSR,
EML3, CNOT3, MAP2K7, RNF126, KLF16, PAK4, CUEDC1, GHDC, MIER2, SBNO2, ZNF358, OPLAH, UBALD1, SLC39A13, ZNF335, ALDH16A1, VAC14, SH3GL1, TRIM11, PICK1, RUSC2, ARHGEF16, ZYX, GLIS2, PNPLA2,
CSNK1G2, ZNF219, NCAPH2, UCKL1, TAFAZZIN, MAEA, SART1, PKD1P1, ZFTRAF1, MTA1, UPF1, FBF1, ZNF837, MAU2, ZNF142, EVI5L, NUP62, FKBP8, HDAC10, PIEZO1, SSH3, OGFR, INO80B, MNT, MBOAT7
